# Marek disease

Organism: Homo sapiens
Source: Enrichr library Rare Diseases AutoRIF ARCHS4 Predictions
Set type: genes associated with a disease
Resource: https://amp.pharm.mssm.edu/geneshot/

Genes (200):
ABCD1, ACSL1, ADORA2A, ADPRH, AMPD3, ANAPC2, ANXA11, AP5B1, ARAP1, ARHGAP31, ARHGEF11, ARHGEF2, ARID5A, BCL3, C1QC, CASP5, CCR5, CCRL2, CD274, CD4, CD40, CD68, CEBPB, CH507-9B2.1, CHMP4B,
CLCN7, CMTR1, CTDSP1, CTSH, CTSZ, CYBA, CYTH1, DHX58, DNM2, DOT1L, DRAM1, EFHD2, EHBP1L1, EHD1, ELF4, ELL, EMILIN2, EML3, FBRS, FCGRT, FLVCR2, FMNL1, FOSL2, FURIN, GAA,
GAK, GBP2, GMIP, GNAI2, GPR132, GPR84, GRAMD1A, GRINA, GRK2, GRN, HCK, HCLS1, HELZ2, HLA-A, ICAM1, IER3, IFNGR2, IL10RA, IL1RN, IL27, IL4R, IRF5, ISY1-RAB43, KHNYN, KLF13,
LAMP1, LAP3, LAPTM5, LCP2, LGALS9, LILRB1, LILRB2, LILRB3, LILRB4, LITAF, LRP10, LYN, MAN2B1, MAP2K3, MAP3K11, MAPKAPK2, METRNL, MGAT1, MMP19, MOB3C, MSC, MVP, MX2, MYO1G, MYO9B,
N4BP1, NCF2, NFKB1, NFKB2, NFKBIE, NINJ1, NLRC5, NOD2, NUCB1, OASL, OGFR, OSCAR, PARP10, PARP12, PFKFB3, PIK3AP1, PIK3R5, PILRA, PIM3, PLAUR, PLEKHM2, PLEKHO2, PML, PNPLA6, PPP1R18,
PPP6R1, PRKCD, PSAP, PTPN1, RAB35, RAB5C, RAPGEF1, RASSF5, RELB, RHOG, RIN3, RIPK1, RNF19B, RPS6KA1, SBNO2, SDF4, SECTM1, SEPTIN9, SH3BP1, SIGLEC1, SIGLEC9, SIRPA, SLAMF1, SLAMF7, SLC15A3,
SLC2A6, SLC43A2, SOCS1, SOCS3, SOD2, SPHK1, SPI1, SPSB1, SQOR, SRC, STAT5A, STAT6, STK40, STX11, SUN2, SUSD6, TAP1, TBC1D2B, TCIRG1, TEP1, TGFB1, TGOLN2, THEMIS2, TICAM1, TLN1,
TLR2, TMBIM1, TMEM127, TNF, TNFAIP2, TNFRSF14, TNFRSF1B, TNIP1, TOM1, TRAF1, TRAPPC10, TRIM25, TRIP10, TYK2, TYMP, UNC93B1, UPF1, USF2, VASP, WDR1, WDR81, ZC3H12A, ZDHHC5, ZNF710, ZNFX1
